Organism: Mus musculus
Source: miEAA, miRPathDB GO Biological process mature

microRNAs (1):
mmu-miR-133b-3p

microRNA set: female gonad development
